# mesenchymal cell differentiation involved in renal system development (GO:2001012)

Organism: Mus musculus
Source: miEAA, GO Annotations indirect mature

microRNAs (3):
- mmu-miR-106b-5p
- mmu-miR-17-5p
- mmu-miR-20a-5p
